Organism: Xenopus tropicalis
Source: Alliance of Genome Resources disease annotations
Evidence codes: IEA electronic annotation

Associated genes (1):
- csrp3 (cysteine and glycine rich protein 3): implicated via orthology, IEA based on CSRP3 (Hsa), Csrp3 (Mmu)

Disease: hypertrophic cardiomyopathy 12
A familial hypertrophic cardiomyopathy that has material basis in heterozygous mutation in the CSRP3 gene on chromosome 11p15.
Identifier: DOID:0110318
Synonyms: cardiomyopathy familial hypertrophic 12; CMH12
Parent terms: is a familial hypertrophic cardiomyopathy
